Organism: Macaca mulatta
Source: Gene Ontology annotations
Aspect: biological process
Evidence codes: IEA electronic annotation

Genes annotated directly (1):
- HSF1 (heat shock transcription factor 1): involved in, IEA

GO term: cellular response to diamide
Any process that results in a change in state or activity of a cell (in terms of movement, secretion, enzyme production, gene expression, etc.) as a result of a diamide (N,N,N',N'-tetramethyldiazene-1,2-dicarboxamide) stimulus.
Identifier: GO:0072738
Synonyms: cellular response to N,N,N',N'-tetramethyldiazene-1,2-dicarboxamide
Parent terms: is a response to diamide; is a cellular response to nitrogen compound
